Organism: Homo sapiens
Source: Alliance of Genome Resources disease annotations
Evidence codes: IAGP association of genotype and phenotype

Associated genes (2):
- RAG1 (recombination activating 1): implicated, IAGP
- RAG2 (recombination activating 2): implicated, IAGP

Disease: combined cellular and humoral immune defects with granulomas
A combined immunodeficiency characterized by combined cellular and humoral deficiencies and multiple granulomas that has material basis in homozyous or compound heterozygous mutation in the RAG1 gene or the RAG2 gene on chromosome 11p12.
Identifier: DOID:0112253
Synonyms: CCHIDG; CID due to RAG 1/2 deficiency; combined immunodeficiency due to RAG 1/2 deficiency; combined immunodeficiency with granulomatosis; COMBINED IMMUNODEFICIENCY WITH SKIN GRANULOMAS
Parent terms: is a autosomal recessive disease; is a combined immunodeficiency; is a chronic granulomatous disease
